Set: abnormal lymph node cortex morphology
Species: Mus musculus (genes given as human orthologs)
Database: Harmonizome dataset MPO Gene-Phenotype Associations
Description: any structural anomaly in the outer area of the lymph node that has B and T cell domains (Mammalian Phenotype Ontology, MP_0002343)
Link: http://www.informatics.jax.org/searches/Phat.cgi?id=MP:0002343
Set type: phenotype
Association: gene-phenotype associations from phenotyping studies of knockout mice
Measurement: association by various assays depending on phenotype

Genes (44):
POU2AF1, CD40, CTSV, CXCR4, TNFSF13B, BCL3, SLC35C1, NFATC2, LAT, NFKB2, CD40LG, PI16, RRAS2, PBX1, PRKDC, FOXP3, CD4, CXCL13, BTK, PTEN, UNC13D, NOD2, RASSF5, CHST4, BCL6,
HR, IKZF1, FUT7, PRKCD, RC3H1, CD37, TRAF2, TNF, CDKN2B, LTA, CCR7, BHLHE40, FOXN1, CEBPB, IRF4, TNFRSF13B, TNFRSF1A, KLHL6, SOCS1
